Organism: Homo sapiens
Source: Harmonizome dataset GO Biological Process Annotations 2015
Set type: biological process

Genes (16):
- HPRT1 (hypoxanthine phosphoribosyltransferase 1)
- PNP (purine nucleoside phosphorylase)
- ADK (adenosine kinase)
- ADA (adenosine deaminase)
- GMPR2 (guanosine monophosphate reductase 2)
- DCK (deoxycytidine kinase)
- AMPD1 (adenosine monophosphate deaminase 1)
- AMPD3 (adenosine monophosphate deaminase 3)
- MTAP (methylthioadenosine phosphorylase)
- PRTFDC1 (phosphoribosyl transferase domain containing 1)
- GMPR (guanosine monophosphate reductase)
- DGUOK (deoxyguanosine kinase)
- MAPDA (N6-Methyl-AMP deaminase)
- ADA2 (adenosine deaminase 2)
- AMPD2 (adenosine monophosphate deaminase 2)
- APRT (adenine phosphoribosyltransferase)

Gene list: purine-containing compound salvage
Any process that generates a purine-containing compound, any nucleobase, nucleoside, nucleotide or nucleic acid that contains a purine base, from derivatives of them without de novo synthesis. (Gene Ontology, GO_0043101)
Link: http://amigo.geneontology.org/amigo/term/GO:0043101
